Relations of Homo sapiens LINC01588 in curated interaction databases, through Pathway Commons

LINC01588 interacts with DPYSL2 (BioGRID) [PMID 33961781]; FAT3 (BioGRID) [PMID 33961781]; FAT4 (BioGRID) [PMID 33961781]; GATD1 (BioGRID) [PMID 33961781]; HDAC6 (BioGRID) [PMID 33961781]; KDM5C (BioGRID) [PMID 33961781]; KIAA0232 (BioGRID) [PMID 33961781]; KRT40 (BioGRID) [PMID 25416956]; KRTAP10-3 (BioGRID) [PMID 25416956]; MDFI (BioGRID) [PMID 25416956]; PASK (BioGRID) [PMID 33961781]; PPM1G (BioGRID) [PMID 33961781]; RAD51 (BioGRID) [PMID 33961781]; RBPMS (BioGRID) [PMID 25416956]; SKAP2 (BioGRID) [PMID 33961781]; TRIM25 (BioGRID) [PMID 29117863]; TRIM55 (BioGRID) [PMID 31391242]; TRIM63 (BioGRID) [PMID 31391242]; TTC5 (BioGRID) [PMID 33961781]; UBE2O (BioGRID) [PMID 33961781]; VPS13B (BioGRID) [PMID 33961781].